Organism: Homo sapiens
Source: MSigDB 2026.2.Hs, GO molecular function

Members (11):
AKR1C1, AKR1C2, AKR1C3, AKR1C4, NAPEPLD, NR1H4, PLA2G1B, PYGL, STARD5, TULP3, VDR

Set: GOMF_BILE_ACID_BINDING
bile acid binding
Exact source: GO:0032052
